# Taste Disorders

Organism: Homo sapiens
Source: Comparative Toxicogenomics Database

Marker or mechanism genes (4):
- EN2 (engrailed homeobox 2): PMID 29953887
- GCG (glucagon): PMID 21824258
- FAS (Fas cell surface death receptor): PMID 22536412
- OXT (oxytocin/neurophysin I prepropeptide): PMID 7080326

Identifier: MESH:D013651
